Organism: Homo sapiens
Source: Harmonizome
Statements describing functions of genes distilled from biomedical publications

## c1858t
Genes: IL21, PTPN2, PTPN22

## mid1upregulation
Genes: AR, MID1

## convertasemediated
Genes: FURIN, GOLM1, PCSK5, PCSK9, PPARA

## receptorbetaarrestin
Genes: ARRB1, PTH1R

## c47103t
Genes: CD274, PDCD1, PDCD1LG2

## smegmatis
Genes: GNLY, REXO2

## necrosomes
Genes: MLKL, RIPK3

## fpr3
formyl peptide receptor 3.  (NCBI Entrez Gene Database, 2359)
Genes: FPR2, FPR3, VEGFA

## phosphoserines
Genes: ETS1, GTF2F1

## proliferated
Genes: CD19, COL2A1, IL7R, OLR1, SERPINA6, SPP1

## c3bb
Genes: C3, CFB, CFD

## cox1b
Genes: PTGS1, PTGS2

## vero
Genes: ACE2, CLTC, DNAJB11, TMPRSS2

## c6orf48
chromosome 6 open reading frame 48.  (NCBI Entrez Gene Database, 50854)
Genes: SNHG32, PRRC2A, ZBTB12

## hlacw
Genes: HLA-C, KIR3DL1

## immigration
Genes: BSG, FSCN1, MMP14, TBX21

## cip
Genes: BCL2, CDK5R1, TNNI3, TP53

## variantspecific
Genes: ACHE, INF2, ODF2, PLK1, PTGS2, WFDC2

## vmipii
Genes: CCR5, CX3CL1, CX3CR1, CXCR4

## dnaligase
Genes: LIG4, NHEJ1, PRKDC, XRCC4

## litre
Genes: NCR1, NCR2, NCR3

## g236e
Genes: ITGA2B, ITGB3

## prdm9
PR domain containing 9. The PR domain is a protein-protein interaction module of about 100 amino acids. PR domain-containing proteins, such as PRDM9, are often involved in transcriptional regulation (Jiang and Huang, 2000 [PubMed 10668202]).[supplied by OMIM, Mar 2008] (NCBI Entrez Gene Database, 56979)
Genes: PRDM7, PRDM9

## campath1h
Genes: CD4, FOXP3, IL2RA

## panbcrabl1
Genes: ABL1, BCR

## lhrhi
Genes: GNRH1, GNRH2

## rs1321311
Genes: CDKN1A, POLD3, SHROOM2

## hormad2
Genes: HORMAD1, HORMAD2

## kenaeccdc125
Genes: CCDC125, CDC42, RAC1, RHOA

## iip11
Genes: ANXA2, S100A10


Collection: GeneRIF Biological Term Annotations
